Organism: Homo sapiens
Source: Enrichr library Rummagene kinases
Set type: gene sets mined from supplementary tables of open-access papers
Resource: https://rummagene.com/

Genes (1535):
AAAS, AAK1, AAMP, AAR2, AARS1, AATF, ABCA1, ABCB8, ABCC5, ABCF1, ABCF3, ABHD14B, ABHD3, ABI3, ABRAXAS1, ACAD9, ACADM, ACAP1, ACAP2, ACBD5, ACBD6, ACD, ACER3, ACO1, ACO2,
ACP3, ACSF2, ACSL4, ACSS1, ACTN3, ACTR2, ACTR3, ACTR3B, ACVR2A, ADAM17, ADAM9, ADD3, ADI1, ADNP, ADNP2, AFF1, AGFG2, AGK, AGO3, AGO4, AGTPBP1, AHCTF1, AIFM1, AKAP10, AKAP11,
AKAP13, AKR1A1, AKR1B1, AKR7A2, AKR7A3, AKR7L, AKTIP, ALCAM, ALDH4A1, ALDOC, ALG1, ALG13, ALG1L2, ALG3, ALKBH6, ALYREF, AMPD3, AMT, ANGEL2, ANKDD1B, ANKIB1, ANKRD13A, ANKRD13C, ANKRD26, ANKRD44,
ANKRD49, ANXA6, AP1G2, AP1S2, AP2S1, AP4E1, AP4M1, AP5M1, APAF1, APBB1, APC, APEX2, APH1B, APOE, APPL2, AQP9, ARFGEF1, ARFIP2, ARHGAP18, ARHGAP42, ARHGDIB, ARID2, ARID4A, ARID4B, ARID5B,
ARIH1, ARL2, ARL6IP4, ARL8B, ARNT, ARRDC3, ARRDC4, ASAP1, ASB7, ASH1L, ASPH, ASXL2, ATAD2B, ATF5, ATF6, ATG101, ATG2B, ATIC, ATL3, ATM, ATOSA, ATP11A, ATP11B, ATP11C, ATP13A3,
ATP2B1, ATP2C1, ATP6V1F, ATP7A, ATP8B4, ATRIP, ATRX, ATXN1, ATXN1L, ATXN7, AVL9, AZI2, AZIN1, B3GALNT1, B3GALNT2, BACH1, BACH2, BAG5, BAX, BAZ1A, BAZ2B, BCAT1, BCAT2, BCS1L, BDP1,
BEND6, BICRAL, BIRC8, BLTP1, BLTP3B, BMAL1, BMP2K, BNIP2, BOD1L1, BOP1, BPTF, BRAF, BRCA1, BRCC3, BRD10, BRD9, BROX, BRWD1, BTBD3, BTBD7, BTBD8, BTF3L4, BUD23, C2CD5, CA11,
CACUL1, CAD, CALR, CAMKK2, CAPZA1, CARD6, CARS2, CASP3, CASP8, CASP8AP2, CBL, CCAR2, CCDC125, CCDC126, CCDC127, CCDC18, CCDC186, CCDC9, CCDC93, CCL19, CCL5, CCNG2, CCNL1, CCNT1, CCNT2,
CCP110, CCPG1, CCR2, CCT7, CD226, CD3E, CD4, CD46, CD99L2, CDC14A, CDC37, CDC40, CDC42, CDC50A, CDH26, CDK19, CDK4, CDK5, CDK5R1, CDK5RAP2, CDK5RAP3, CDKN2AIP, CDPF1, CDS2, CDV3,
CELF1, CENPB, CENPE, CENPT, CEP120, CEP131, CEP135, CEP170, CEP19, CEP20, CEP350, CEP85L, CEPT1, CERT1, CFAP97, CFL1, CFLAR, CHCHD10, CHD1, CHD7, CHD9, CHMP2B, CHP1, CHPF, CHST12,
CHSY1, CIAO3, CIP2A, CIPC, CLASP1, CLCN4, CLEC12A, CLEC4A, CLHC1, CLIP1, CLK1, CLK4, CLP1, CLPB, CLPP, CLSTN1, CLSTN3, CLYBL, CMA1, CMTM1, CMTM6, CNOT12, CNOT6, CNOT8, CNR2,
CNST, CNTROB, COASY, COG1, COG3, COG7, COL6A2, COMMD4, COMT, COPS6, COQ4, CPD, CPEB4, CPED1, CPQ, CREB3, CREB5, CREBRF, CRELD1, CRLF3, CSGALNACT2, CSNK1A1, CSRP1, CSTPP1, CTNNB1,
CTNNBL1, CTSF, CTSS, CTSW, CUL3, CUL4B, CX3CR1, CYB5R3, CYBRD1, CYC1, CYP27A1, CYRIB, DAAM1, DAPP1, DAW1, DBT, DCAF4, DCAF4L1, DCAF4L2, DCLRE1C, DCP1B, DCP2, DCPS, DCTN3, DCTN4,
DCUN1D3, DCXR, DDI2, DDRGK1, DDX17, DDX24, DDX27, DDX39A, DDX3X, DDX41, DDX49, DDX5, DDX56, DDX6, DENND5A, DENND6A, DHCR24, DHCR7, DHPS, DHRS1, DHX37, DIP2A, DIP2B, DIRAS2, DIS3L2,
DLG1, DMAP1, DMXL1, DMXL2, DNAAF8, DNAJB4, DNAJC11, DNAJC18, DNAJC4, DNPEP, DOCK11, DOCK4, DOCK5, DOLPP1, DPAGT1, DPM2, DPP3, DPYSL4, DRAM1, DRG2, DSTYK, DTNB, DTNBP1, DUS1L, DUSP18,
DVL2, DYNC1LI2, DYNLL2, DYRK1A, E2F3, ECHS1, ECM1, EDEM1, EDEM3, EEFSEC, EFNB1, EFR3A, EGLN1, EHMT2, EIF2AK3, EIF2B4, EIF3B, EIF4EBP2, EIF4G2, EIF5, ELAC2, ELF1, ELF2, ELK3, ELL2,
ELOVL5, EMB, EMILIN1, EML2, EMP3, ENAM, ENG, EPC1, EPC2, EPS15, ERBB3, ERBIN, ERCC6, ERG28, ERGIC3, ERI3, ERN1, ERO1B, ESYT1, ETHE1, EVI2B, EVI5, EXOC6, EXOC7, EXOC8,
EXOSC10, F12, FAH, FAIM2, FAM111A, FAM120C, FAM135A, FAM217B, FAM234A, FAM50A, FAM8A1, FAM91A1, FANCD2, FAR1, FARSA, FASTK, FBL, FBXL17, FBXL20, FBXL6, FBXO11, FBXO28, FBXO38, FBXW7, FBXW8,
FCHO2, FDXR, FEM1B, FEM1C, FGD4, FGL2, FIBP, FIZ1, FLI1, FMR1, FNBP1L, FNDC3A, FNDC3B, FNIP2, FOXJ3, FOXN3, FOXO3, FPGS, FSD1, FTSJ1, FTSJ3, FUS, FYB1, G6PC3, GAB3,
GABPB1, GALC, GALM, GALNT1, GALNT11, GALNT3, GALNT7, GAR1, GATAD1, GCDH, GCLM, GDAP2, GEMIN8, GET3, GFUS, GHDC, GIT1, GMPPA, GNA13, GNAQ, GNL1, GNPAT, GNPTAB, GOLGA3, GOLPH3,
GOT2, GPANK1, GPAT3, GPATCH4, GPCPD1, GPD2, GPR137B, GPR180, GPR65, GPRIN3, GPS1, GPS2, GRWD1, GSAP, GSS, GSTM2, GTF2E1, GTF3C3, GTF3C5, GTPBP8, GUCY2C, GXYLT1, GZF1, GZMB, GZMH,
HACD2, HACD4, HAS3, HBS1L, HDAC10, HDAC6, HDGFL2, HEATR5A, HECA, HECTD1, HECTD3, HECTD4, HELB, HELQ, HELZ, HERC4, HGH1, HIF1A, HIGD2A, HIGD2B, HINFP, HINT3, HIRIP3, HIVEP1, HK2,
HMBOX1, HMGCR, HP1BP3, HS2ST1, HS3ST3B1, HSD17B10, HSPA13, HYCC1, HYCC2, HYI, IDH1, IDH2, IDH3B, IDH3G, IDO2, IFNAR1, IFNGR1, IFNLR1, IGF2BP3, IKBIP, IKZF3, IL12RB1, IL18R1, IL1R1, IL2RB,
IL33R, IMMT, IMPDH2, INO80C, INTS11, INTS5, INTS6, INTS9, IPMK, IPO13, IPO8, IQGAP2, IRAK3, IRAK4, IREB2, IRS2, ISYNA1, ITCH, ITGB7, ITPA, ITPKC, ITPRID2, ITSN2, IVNS1ABP, JAK2,
JAKMIP1, JARID2, JAZF1, JMJD1C, JMJD8, KANSL1L, KARS1, KAT2B, KAT6A, KAT8, KATNBL1, KBTBD7, KBTBD8, KCNE3, KCNJ2, KCTD12, KCTD18, KCTD20, KDM1B, KDM6A, KDM7A, KDM8, KHDC4, KIF13A, KIF13B,
KIF17, KIF1B, KIF22, KIF3A, KIN, KIT, KLF6, KLHL12, KLHL2, KLHL28, KLHL42, KLHL8, KLHL9, KMT2C, KMT2D, KMT2E, KPNA1, KPNA4, LAG3, LAIR1, LAIR2, LAMP2, LARP4, LAS1L, LATS1,
LBR, LCK, LCOR, LDOC1, LEMD3, LENG1, LHFPL2, LHPP, LIN52, LIN54, LIN9, LMBRD1, LMLN, LNPEP, LNX2, LONRF1, LONRF3, LPGAT1, LPP, LRRC20, LRRFIP1, LRRK2, LSM4, LTN1, LY96,
LYNX1, LYNX1-SLURP2, LYPLAL1, LYRM7, LYST, MAD2L2, MADD, MAFG, MAGED1, MAGED2, MAGT1, MAML1, MAML2, MAN1A2, MANBA, MANEA, MAP3K1, MAP3K2, MAP3K5, MAP3K6, MAP3K7, MAP4K1, MAP4K3, MAP7D3, MAPK1,
MAPK12, MAPK14, MAPK8, MARCHF6, MARCHF7, MBNL2, MBTD1, MCM5, MCM7, MCRS1, MCTP1, MCTP2, MCU, MDH2, MDM4, MDN1, MED13, MED23, MED28, MEGF9, MEX3C, MFN1, MFSD1, MFSD8, MGA,
MGAT4A, MGAT5, MGME1, MGMT, MIER1, MKLN1, MLF2, MON2, MORC2, MORC3, MOSPD2, MPND, MPZL2, MRM3, MRNIP, MRPL14, MRPL3, MRPL37, MRPL54, MRPS2, MRPS25, MRPS5, MRPS9, MRS2, MSL1,
MSL2, MTA2, MTDH, MTF1, MTM1, MTMR1, MTMR10, MTMR6, MTX1, MYG1, MYH3, MYLIP, MYO1E, MYSM1, N4BP2L1, NAA16, NABP1, NAGA, NAMPT, NAPG, NAXE, NBAS, NCDN, NCOA2, NCOA4,
NCR3, NDFIP2, NDUFA10, NDUFAF3, NDUFB10, NDUFS8, NECAP1, NEK7, NELFCD, NELFE, NF1, NFAT5, NHP2, NIBAN1, NIN, NIPBL, NIPSNAP1, NKAPD1, NKG7, NKTR, NOB1, NOC2L, NOC4L, NOP2, NOP56,
NPRL2, NPTN, NR1D2, NR1H3, NR2C1, NR2C2, NR3C1, NRBP1, NSDHL, NSUN5, NSUN5P2, NT5C2, NUBP1, NUCLEOLIN, NUDC, NUDT1, NUFIP2, NUP58, NUP93, ODAD3, OGA, OGFRL1, OGT, OLR1, OSBPL11,
OSBPL7, OSGEP, OSGIN2, OSTM1, OTULIN, OXR1, P4HA1, PAG1, PALS1, PAN3, PANK3, PAPOLA, PAPOLG, PARP8, PARVB, PBRM1, PCDH1, PCED1B, PCF11, PCGF5, PCMTD2, PCNX4, PCOLCE, PCSK7, PCYT2,
PDCD11, PDCL, PDE3B, PDE8A, PDK4, PDPR, PDS5B, PDZD8, PELI1, PELP1, PEPD, PEX13, PGAP3, PGM2, PGM2L1, PHACTR1, PHACTR2, PHACTR4, PHC3, PHF2, PHF20L1, PHGDH, PHIP, PHLPP2, PHTF1,
PIAS1, PIBF1, PICALM, PIGT, PIGX, PIK3AP1, PIK3CB, PIK3CG, PIK3R1, PIKFYVE, PINX1, PJA2, PKN2, PLA2G4A, PLCL1, PLCL2, PLEKHA2, PLSCR3, PLVAP, PLXNC1, PMPCA, PNKD, PNPO, PNRC2, POFUT4,
POLD2, POLDIP2, POLI, POLK, POLR1G, POLR2I, POLR3H, POLRMT, PORCN, PPFIA1, PPIB, PPM1E, PPM1G, PPM1H, PPP1R12A, PPP1R12B, PPP1R15B, PPP1R3B, PPP2R1A, PPP2R5A, PPP2R5E, PPP3CA, PPP4R1, PPT1, PQBP1,
PRDM10, PRDM2, PREP, PREPL, PRF1, PRIMPOL, PRKAB2, PRKAR1A, PRMT1, PRMT5, PRPF19, PRPF40B, PRPF6, PRR14L, PRR29, PRR5L, PRUNE1, PRXL2C, PSENEN, PSMA5, PSMB2, PSMC3, PSMC4, PSMC5, PSMD2,
PSMD3, PSME4, PSMG3, PSPC1, PTAR1, PTGER4, PTK7, PTPN12, PTPN7, PTPRC, PTPRJ, PTTG1IP, PUF60, PUM1, PUS10, PXK, PYROXD1, QKI, QSER1, QTMAN, QTRT1, RAB12, RAB18, RAB22A, RAB6A,
RAB6C, RAB6D, RAB8B, RABGAP1L, RABGGTA, RAD21, RAD23A, RAD9A, RALGAPA2, RALGPS1, RANBP1, RANBP9, RANGRF, RAPGEF2, RASA2, RASA3, RASAL3, RASSF3, RASSF7, RB1CC1, RBFA, RBL2, RBM12B, RBM19, RBM33,
RBM46, RBM47, RBMS1, RBSN, RC3H1, RC3H2, RCBTB2, RCC1L, RCOR1, RCOR3, RECQL5, REEP5, REL, RELB, RELCH, RELL1, RESF1, REST, RFFL, RFX3, RFXANK, RHBDD2, RHOQ, RIBC1, RIC1,
RICTOR, RIF1, RING1, RIT1, RLF, RLIM, RMND5A, RNASEL, RNF111, RNF13, RNF14, RNF141, RNF144B, RNF145, RNF169, RNF170, RNF181, RNF19A, RNF2, RNF24, RNF25, RNF7, RO60, ROCK1, ROCK2,
ROM1, RORA, RP2, RPN2, RPRD1A, RPUSD2, RPUSD3, RRAGD, RRAS, RRM2B, RRP1, RRP7A, RRP7BP, RRP9, RSBN1L, RSPRY1, RTKN2, RTN4, RUNX2, RUNX3, RUSC1, RUSF1, RUVBL1, RUVBL2, RYK,
SAE1, SAMD8, SAMD9L, SAMM50, SAMSN1, SAMTOR, SAP30BP, SAP30L, SARAF, SARS1, SBF2, SBNO1, SC5D, SCAF11, SCAMP3, SCARB2, SCRN2, SCYL2, SCYL3, SDCCAG8, SDE2, SDR39U1, SEC13, SEC22B, SEC23A,
SEC24B, SEC31A, SEC61A1, SECISBP2L, SEL1L, SENP2, SENP7, SERAC1, SERINC1, SERPINB6, SESN3, SETD5, SETD7, SETX, SF3B1, SF3B2, SF3B3, SF3B4, SGF29, SGMS1, SGMS2, SGPL1, SGTB, SH2D2A, SH3GLB2,
SHCBP1, SHMT2, SHOC2, SIAH1, SIGMAR1, SIL1, SIRPB1, SIRPG, SIRT1, SIRT6, SIT1, SKAP1, SKAP2, SKIC3, SKIL, SLA, SLAIN2, SLC10A3, SLC12A6, SLC16A11, SLC16A6, SLC22A15, SLC23A2, SLC25A24, SLC25A27,
SLC25A37, SLC25A40, SLC25A51, SLC25A52, SLC26A2, SLC27A5, SLC30A6, SLC30A7, SLC35A5, SLC35F5, SLC35H1, SLC36A4, SLC37A3, SLC37A4, SLC38A1, SLC38A5, SLC3A2, SLC44A2, SLC4A7, SLC6A6, SLC71A2, SLCO2B1, SLCO4C1, SLK, SLMAP,
SMAD4, SMARCA5, SMARCAL1, SMARCB1, SMCHD1, SMG1, SMG9, SMNDC1, SMURF2, SMYD4, SMYD5, SNAP23, SNAP47, SNRK, SNRNP35, SNRNP48, SNRPA, SNRPB, SNRPN, SNURF, SNX13, SNX27, SOAT1, SOCS5, SON,
SORBS3, SOS2, SP1, SP3, SPAG1, SPAG9, SPAST, SPDL1, SPIN1, SPOPL, SPTAN1, SPTY2D1, SRP68, SRSF10, SRSF11, SSH1, SSH2, SSRP1, ST3GAL6, ST7L, ST8SIA4, STAG1, STAG2, STARD10, STEAP4,
STIM2, STK17B, STK26, STK35, STK38L, STK4, STRN, STRN3, STX3, STX4, STX5, STXBP5, SUCO, SV2A, SWT1, SYMPK, SYNJ1, TAB1, TAB2, TAB3, TACC1, TAF1, TAF1L, TAF6, TANK,
TAOK1, TAPBPL, TARBP1, TARS2, TBC1D10B, TBC1D14, TBC1D23, TBC1D8, TBCB, TBCD, TBK1, TBL1X, TBL1XR1, TBL1Y, TBX21, TCEANC2, TCOF1, TCP11L1, TECPR2, TECR, TET2, TET3, TFIP11, TFPT, TGFA,
TGFBR1, TGFBR2, THAP4, THEM5, THOC6, THY1, TIA1, TIMM44, TLR1, TLR4, TLR6, TLR8, TM6SF1, TM7SF3, TM9SF4, TMBIM4, TMED7, TMED7-TICAM2, TMEM139, TMEM147, TMEM154, TMEM164, TMEM170B, TMEM185B, TMEM192,
TMEM229B, TMEM260, TMEM33, TMEM38B, TMEM65, TMEM71, TMEM87A, TMEM9, TMF1, TMPO, TMPRSS13, TNFAIP6, TNFSF13B, TNFSF8, TNKS, TNKS2, TNPO1, TOMM40, TOR1AIP1, TOR1AIP2, TP53, TP53INP1, TRAF2, TRAF3IP2, TRAK1,
TRAP1, TRAPPC1, TRAPPC11, TRAPPC6B, TRAPPC8, TRIM23, TRIM24, TRIM28, TRIM3, TRIM33, TRIM52, TRIO, TRIP10, TRIP11, TRMT1, TRPT1, TRPV2, TRUB2, TSC1, TSC22D2, TSEN54, TTBK2, TTC13, TTC39B, TTI1,
TUBA1A, TUBB, TUBG1, TUFM, TUT7, TWF1, TXN2, TXNDC16, TXNRD1, TXNRD2, TYW5, UBA6, UBA7, UBASH3A, UBE2D3, UBE2H, UBE3A, UBE4A, UBOX5, UBR1, UBR2, UBR3, UBR5, UBXN2A, UBXN2B,
UBXN7, UCP2, UGCG, UGDH, UGGT1, UHMK1, UHRF2, UIMC1, ULBP1, ULBP2, ULBP3, UNC45A, URGCP, URM1, UROD, USF3, USP1, USP11, USP15, USP22, USP24, USP34, USP37, USP44, USP45,
USP46, USP5, USP8, USPL1, UTP14A, UTP14C, UTP4, UTY, VARS1, VARS2, VCPIP1, VEGFA, VEZF1, VPS11, VPS13B, VPS13D, VPS35L, VPS36, VPS4B, VRK2, WAC, WAPL, WASL, WDFY3, WDR20,
WDR25, WDR26, WDR37, WDR44, WDR46, WDR54, WDR5B, WDR6, WDR74, WDSUB1, WIPI1, WSB1, WTAP, WWC2, WWP1, XIAP, XPR1, XRCC1, XRCC6, XRN1, XYLT1, YEATS2, YIF1A, YOD1, YPEL2,
YTHDF3, YY1, ZBED4, ZBP1, ZBTB11, ZBTB18, ZBTB34, ZBTB40, ZBTB41, ZBTB44, ZBTB49, ZBTB9, ZC2HC1A, ZC3H13, ZC3H6, ZC3H7A, ZC3HAV1, ZCCHC8, ZDHHC17, ZDHHC20, ZDHHC7, ZEB1, ZEB2, ZFAND2B, ZFC3H1,
ZFP30, ZFP37, ZFR, ZFX, ZFYVE16, ZHX3, ZMYM1, ZMYM2, ZMYM5, ZMYND12, ZMYND8, ZNF106, ZNF107, ZNF12, ZNF148, ZNF169, ZNF182, ZNF208, ZNF217, ZNF236, ZNF24, ZNF281, ZNF292, ZNF322, ZNF354A,
ZNF397, ZNF451, ZNF471, ZNF486, ZNF493, ZNF506, ZNF507, ZNF518A, ZNF551, ZNF557, ZNF558, ZNF579, ZNF585A, ZNF585B, ZNF600, ZNF606, ZNF641, ZNF655, ZNF668, ZNF679, ZNF703, ZNF722, ZNF729, ZNF735, ZNF770,
ZNF777, ZNF784, ZNF880, ZNF91, ZNF99, ZRANB1, ZSCAN12, ZSWIM6, ZYG11B, ZZEF1

Gene set: PMC8284654-ppat.1009278.s002.xlsx-ExtDataTable2 dde-Ensembl HS ID MAP3K14
Study: PMC8284654
